# TG(20:3(5Z,8Z,11Z)/18:4(6Z,9Z,12Z,15Z)/20:4(8Z,11Z,14Z,17Z))

Organism: Homo sapiens
Source: Harmonizome dataset HMDB Metabolites of Enzymes
Set type: metabolite
Association: protein-metabolite associations by manual literature curation
Measurement: association by literature curation

Genes (34):
- LIPE (lipase E, hormone sensitive type)
- CPT1A (carnitine palmitoyltransferase 1A)
- APOA1 (apolipoprotein A1)
- PNLIPRP2 (pancreatic lipase related protein 2 (gene/pseudogene))
- PNLIP (pancreatic lipase)
- CD36 (CD36 molecule (CD36 blood group))
- MOGAT1 (monoacylglycerol O-acyltransferase 1)
- PLB1 (phospholipase B1)
- DGAT1 (diacylglycerol O-acyltransferase 1)
- CEL (carboxyl ester lipase)
- CETP (cholesteryl ester transfer protein)
- APOC3 (apolipoprotein C3)
- MTTP (microsomal triglyceride transfer protein)
- LIPC (lipase C, hepatic type)
- PNLIPRP1 (pancreatic lipase related protein 1)
- LIPF (lipase F, gastric type)
- MGLL (monoglyceride lipase)
- APOA5 (apolipoprotein A5)
- MOGAT3 (monoacylglycerol O-acyltransferase 3)
- DGAT2 (diacylglycerol O-acyltransferase 2)
- P4HB (prolyl 4-hydroxylase subunit beta)
- PNPLA4 (patatin like domain 4, phospholipase and triacylglycerol lipase)
- CPT1B (carnitine palmitoyltransferase 1B)
- APOA4 (apolipoprotein A4)
- LIPG (lipase G, endothelial type)
- CES1 (carboxylesterase 1)
- SLC27A1 (solute carrier family 27 member 1)
- APOE (apolipoprotein E)
- PNPLA3 (patatin like domain 3, 1-acylglycerol-3-phosphate O-acyltransferase)
- CPT2 (carnitine palmitoyltransferase 2)
- MOGAT2 (monoacylglycerol O-acyltransferase 2)
- APOB (apolipoprotein B)
- LIPA (lipase A, lysosomal acid type)
- LPL (lipoprotein lipase)

Link: http://www.hmdb.ca/metabolites/HMDB51314
